Organism: Xenopus tropicalis
Source: Gene Ontology annotations
Aspect: molecular function
Evidence codes: IBA biological aspect of ancestor; IEA electronic annotation; ISS sequence or structural similarity

Genes annotated directly (1):
- loxl2 (lysyl oxidase like 2): enables, IEA; ISS

Genes annotated directly: enables, IEA (16):
- cox11
- cox17
- cp (ceruloplasmin (ferroxidase))
- dbh (dopamine beta-hydroxylase (dopamine beta-monooxygenase))
- f5 (coagulation factor V (proaccelerin, labile factor))
- f8 (coagulation factor 8)
- hephl1 (hephaestin like 1)
- lox (lysyl oxidase)
- loxl1 (lysyl oxidase like 1)
- loxl3 (lysyl oxidase like 3)
- loxl4 (lysyl oxidase like 4)
- moxd1 (monooxygenase, DBH-like 1)
- moxd2 (monooxygenase, DBH-like 2)
- mt-co2
- pam (peptidylglycine alpha-amidating monooxygenase)
- sco1 (synthesis of cytochrome C oxidase 1)

Genes annotated directly: enables, IEA; IBA (8):
- aoc2
- sod1 (superoxide dismutase 1)
- atp7b (ATPase, Cu++ transporting, beta polypeptide)
- sod3 (superoxide dismutase 3)
- aoc3
- atp7a
- aoc1
- ccs

Genes annotated directly: enables, IBA (4):
- cutc
- lacc1 (laccase (multicopper oxidoreductase) domain containing 1)
- LOC100487399 (protein CutA homolog)
- prnp (prion protein)

Further genes annotated to more specific terms (3):
snca, sncb, sncg

GO term: copper ion binding
Binding to a copper (Cu) ion.
Identifier: GO:0005507
Synonyms: copper binding
Parent terms: is a transition metal ion binding
Child terms with annotated genes: cuprous ion binding (3)
